Organism: Caenorhabditis elegans
Source: Alliance of Genome Resources curated wild-type expression

Genes expressed here (2):
- mab-5 (Homeobox protein mab-5): (Nematoda Life Stage, immunohistochemistry) PMID:8103754
- pag-3 (Zinc finger protein GFI1 homolog pag-3): (Nematoda Life Stage, immunohistochemistry) PMID:11923211

Structure: P10.aap
post-embryonic cell of pedigree P10.aap
Identifier: WBbt:0007213
Parent terms: is a post-embryonic cell
